Relations of Homo sapiens FIZ1 in MSigDB transcription factor motif sets, through Pathway Commons

FIZ1 has its expression controlled by ATP12A; E2F1; E2F4; E4F1; FOXN1; ITGAL; LEF1; MAZ; PCBP1; PITX2; RB1; SP1; TFDP1; TFDP2; VSX1; YY1.